GO term: interleukin-9 binding
Species: Mus musculus
Database: Gene Ontology annotations
Description: Binding to interleukin-9.
Identifier: GO:0019983
Synonyms: IL-9 binding
Parent terms: is a growth factor binding; is a cytokine binding
Aspect: molecular function
Evidence codes: IBA biological aspect of ancestor; ISO sequence orthology

Genes annotated directly (1):
- Il9r (interleukin 9 receptor): enables, IBA; ISO
